Phenotype: resistance to terbinafine
Species: Schizosaccharomyces pombe
Database: PomBase single-locus phenotype annotations
Description: An increased chemical resistance phenotype observed in the vegetative growth phase of the life cycle in which cells grow in the presence of a higher concentration of terbinafine than normal.
Identifier: FYPO:0002767
Synonyms: resistance to terbinafine during vegetative growth; resistant to terbinafine
Parent terms: is a increased resistance to chemical during vegetative growth

Genes whose perturbation gives this phenotype (340):
- ada2: ada2delta (deletion, cell growth assay) PMID:37787768
- adl1: adl1delta (deletion, cell growth assay) PMID:37787768
- alg9: alg9delta (deletion, cell growth assay) PMID:37787768
- amk2: amk2delta (deletion, cell growth assay) PMID:37787768
- amo1: amo1delta (deletion, cell growth assay) PMID:22252817
- apl3: apl3delta (deletion, cell growth assay) PMID:22252817
- aps3: aps3delta (deletion, cell growth assay) PMID:37787768
- arg11: arg11delta (deletion, cell growth assay) PMID:37787768
- arg12: arg12delta (deletion, cell growth assay) PMID:37787768
- arg4: arg4delta (deletion, cell growth assay) PMID:37787768
- arg41 (argininosuccinate lyase): arg41delta (deletion, cell growth assay) PMID:37787768
- arg5: arg5delta (deletion, cell growth assay) PMID:37787768
- art1: art1delta (deletion, cell growth assay) PMID:37787768
- arz1: arz1delta (deletion, cell growth assay) PMID:37787768
- ath1: ath1delta (deletion, cell growth assay) PMID:37787768
- atp15: atp15delta (deletion, cell growth assay) PMID:37787768
- atp2: atp2delta (deletion, cell growth assay) PMID:37787768
- atp4: atp4delta (deletion, cell growth assay) PMID:37787768
- bdf1 (Swr1 complex bromodomain subunit Bdf1): bdf1delta (deletion, cell growth assay) PMID:37787768
- bfr1: bfr1+ (wild_type, Overexpression, cell growth assay) PMID:26628015
- bst1: bst1delta (deletion, cell growth assay) PMID:37787768
- btf3: btf3delta (deletion, cell growth assay) PMID:37787768
- btn1: btn1delta (deletion, cell growth assay) PMID:37787768
- caf1: caf1delta (deletion, cell growth assay) PMID:37787768
- cbp3: cbp3delta (deletion, cell growth assay) PMID:37787768
- cbs2: cbs2delta (deletion, cell growth assay) PMID:37787768
- ccs1: ccs1delta (deletion, cell growth assay) PMID:37787768
- cdt2: cdt2delta (deletion, cell growth assay) PMID:37787768
- cek1: cek1delta (deletion, cell growth assay) PMID:37787768
- chp1: chp1delta (deletion, cell growth assay) PMID:37787768
- chp2: chp2delta (deletion, cell growth assay) PMID:37787768
- chz1: chz1delta (deletion, cell growth assay) PMID:37787768
- cip2: cip2delta (deletion, cell growth assay) PMID:37787768
- cir2: cir2delta (deletion, cell growth assay) PMID:37787768
- cis4 (Golgi zinc importer, CDF family, Cis4): cis4delta (deletion, cell growth assay) PMID:37787768
- cit1: cit1delta (deletion, cell growth assay) PMID:37787768
- clr5 (silencing factor Clr5): clr5delta (deletion, cell growth assay) PMID:37787768
- cmc2 (cytochrome c oxidase biogenesis protein cmc2): cmc1delta (deletion, cell growth assay) PMID:37787768
- cmc4: cmc4delta (deletion, cell growth assay) PMID:37787768
- coa6: coa6delta (deletion, cell growth assay) PMID:37787768
- coq6: coq6delta (deletion, cell growth assay) PMID:37787768
- cox18: cox18delta (deletion, cell growth assay) PMID:37787768
- cox19: cox19delta (deletion, cell growth assay) PMID:37787768
- cpc2: cpc2delta (deletion, cell growth assay) PMID:37787768
- crr1: crr1delta (deletion, cell growth assay) PMID:37787768
- csm1 (microtubule-site clamp monopolin complex subunit Csm1/Pcs1): csm1delta (deletion, cell growth assay) PMID:37787768
- cti1: cti1delta (deletion, cell growth assay) PMID:37787768
- ctu1: ctu1delta (deletion, cell growth assay) PMID:37787768
- ctu2: ctu2delta (deletion, cell growth assay) PMID:37787768
- cwf14: cwf14delta (deletion, cell growth assay) PMID:37787768
- cwf18: cwf18delta (deletion, cell growth assay) PMID:37787768
- cyc1: cyc1delta (deletion, cell growth assay) PMID:37787768
- cyc3: cyc3delta (deletion, cell growth assay) PMID:37787768
- cyp9: cyp9delta (deletion, cell growth assay) PMID:37787768
- dca7: dca7delta (deletion, cell growth assay) PMID:37787768
- dhx29: dhx29delta (deletion, cell growth assay) PMID:37787768
- dom34: dom34delta (deletion, cell growth assay) PMID:37787768
- dpp1: dpp1delta (deletion, cell growth assay) PMID:37787768
- dre4: dre4delta (deletion, cell growth assay) PMID:37787768
- dsc2: dsc2delta (deletion, cell growth assay) PMID:37787768
- duf89: duf89delta (deletion, cell growth assay) PMID:37787768
- dug1: dug1delta (deletion, cell growth assay) PMID:37787768
- eap1: eap1delta (deletion, cell growth assay) PMID:37787768
- eft202: eft202delta (deletion, cell growth assay) PMID:37787768
- elp1: elp1delta (deletion, cell growth assay) PMID:37787768
- emp46: emp43delta (deletion, cell growth assay) PMID:37787768
- erg1: erg1+ (wild_type, Overexpression, cell growth assay) PMID:26628015
- fft1: fft1delta (deletion, cell growth assay) PMID:37787768
- fhl1: fhl1delta (deletion, cell growth assay) PMID:37787768
- fil1 (zf-GATA type transcription factor): fil1delta (deletion, cell growth assay) PMID:37787768
- frp1: frp1delta (deletion, cell growth assay) PMID:37787768
- gaf1: gaf1delta (deletion, cell growth assay) PMID:37787768
- gas5: gas5delta (deletion, cell growth assay) PMID:37787768
- gcn5: gcn5delta (deletion, cell growth assay) PMID:37787768
- gep3: gep3delta (deletion, cell growth assay) PMID:37787768
- ght5 (plasma membrane high-affinity glucose/fructose:proton symporter Ght5): ght5delta (deletion, cell growth assay) PMID:37787768
- git1: git1delta (deletion, cell growth assay) PMID:37787768
- git3: git3delta (deletion, cell growth assay) PMID:37787768
- gms1: gms1delta (deletion, cell growth assay) PMID:37787768
- gor1 (glyoxylate reductase): gor1delta (deletion, cell growth assay) PMID:37787768
- got1: got1delta (deletion, cell growth assay) PMID:37787768
- gpa2: gpa2delta (deletion, cell growth assay) PMID:37787768
- gpd1: gpd1delta (deletion, cell growth assay) PMID:37787768
- grx5 (monothiol glutaredoxin Grx5): grx5delta (deletion, cell growth assay) PMID:37787768
- gtr1: gtr1delta (deletion, cell growth assay) PMID:37787768
- gyp51: gyp51delta (deletion, cell growth assay) PMID:37787768
- hac1: hac1delta (deletion, cell growth assay) PMID:37787768
- ham1: ham1delta (deletion, cell growth assay) PMID:37787768
- hem12: hem12delta (deletion, cell growth assay) PMID:37787768
- hem25: hem25delta (deletion, cell growth assay) PMID:37787768
- hhf1: hhf1delta (deletion, cell growth assay) PMID:37787768
- hhp1: hhp1delta (deletion, cell growth assay) PMID:37787768
- hip3: hip3delta (deletion, cell growth assay) PMID:37787768
- hnt1: hnt1delta (deletion, cell growth assay) PMID:37787768
- hot15: hot15delta (deletion, cell growth assay) PMID:37787768
- hpm1: hpm1delta (deletion, cell growth assay) PMID:37787768
- hrr1: hrr1delta (deletion, cell growth assay) PMID:37787768
- iec3: iec3delta (deletion, cell growth assay) PMID:37787768
- ilv6: ilv6delta (deletion, cell growth assay) PMID:37787768
- ina22: ina22delta (deletion, cell growth assay) PMID:37787768
- ins1 (INSIG domain protein): ins1delta (deletion, cell growth assay) PMID:37787768
- kap114: kap114delta (deletion, cell growth assay) PMID:37787768
- ker1: ker1delta (deletion, cell growth assay) PMID:37787768
- klp9: klp9delta (deletion, cell growth assay) PMID:37787768
- knh2 (conserved fungal cell surface protein, Kre9/Knh1 family, Knh2): knh2delta (deletion, cell growth assay) PMID:37787768
- lat1: lat1delta (deletion, cell growth assay) PMID:37787768
- lcb4: lcb4delta (deletion, cell growth assay) PMID:37787768
- loz1: loz1delta (deletion, cell growth assay) PMID:37787768
- lsg1 (Lsk1 complex gamma subunit lsg1): lsg1delta (deletion, cell growth assay) PMID:37787768
- lsk1: lsk1delta (deletion, cell growth assay) PMID:37787768
- lsm1: lsm1delta (deletion, cell growth assay) PMID:37787768
- ltv1 (ribosome biogenesis protein Ltv1): ltv1delta (deletion, cell growth assay) PMID:37787768
- lys4: lys4delta (deletion, cell growth assay) PMID:37787768
- mam1: mam1delta (deletion, cell growth assay) PMID:37787768
- mas5: mas5delta (deletion, cell growth assay) PMID:37787768
- mep33 (translation machinery associated protein Mep33): mep33delta (deletion, cell growth assay) PMID:37787768
- mex67: mex67delta (deletion, cell growth assay) PMID:37787768
- mfc1: mfc1delta (deletion, cell growth assay) PMID:37787768
- mfm2: mfm2delta (deletion, cell growth assay) PMID:37787768
- mic26: mic26delta (deletion, cell growth assay) PMID:22252817
- mim1: mim1delta (deletion, cell growth assay) PMID:22252817
- mit1 (SHREC complex ATP-dependent chromatin remodeller Mit1): mit1delta (deletion, cell growth assay) PMID:37787768
- mok13: mok13delta (deletion, cell growth assay) PMID:37787768
- mpd2: mpd2delta (deletion, cell growth assay) PMID:37787768
- mpr1: mpr1delta (deletion, cell growth assay) PMID:37787768
- mrf1: mrf1delta (deletion, cell growth assay) PMID:37787768
- mrh5: mrh5delta (deletion, cell growth assay) PMID:37787768
- mrs2: mrs2delta (deletion, cell growth assay) PMID:37787768
- msc1: msc1delta (deletion, cell growth assay) PMID:37787768
- mss116: mss116delta (deletion, cell growth assay) PMID:22252817
- mtd1: mtd1delta (deletion, cell growth assay) PMID:37787768
- mtl2: mtl2delta (deletion, cell growth assay) PMID:37787768
- mub1: mub1delta (deletion, cell growth assay) PMID:37787768
- mug130: mug130delta (deletion, cell growth assay) PMID:37787768
- mug178: mug178delta (deletion, cell growth assay) PMID:37787768
- mug24: mug24delta (deletion, cell growth assay) PMID:37787768
- mug58: mug58delta (deletion, cell growth assay) PMID:37787768
- mus7: mus7delta (deletion, cell growth assay) PMID:37787768
- naa20: naa20delta (deletion, cell growth assay) PMID:37787768
- nat1: nat1delta (deletion, cell growth assay) PMID:37787768
- nat2: nat2delta (deletion, cell growth assay) PMID:22252817
- nbl1: nbl1delta (deletion, cell growth assay) PMID:37787768
- ndk1: ndk1delta (deletion, cell growth assay) PMID:37787768
- new20 (protein new20): new20delta (deletion, cell growth assay) PMID:37787768
- nmt1: nmt1delta (deletion, cell growth assay) PMID:37787768
- nrm1: nrm1delta (deletion, cell growth assay) PMID:37787768
- nro1: nro1delta (deletion, cell growth assay) PMID:37787768
- ntu2: ntu2delta (deletion, cell growth assay) PMID:37787768
- nvj2: nvj2delta (deletion, cell growth assay) PMID:37787768
- otu2: otu2delta (deletion, cell growth assay) PMID:37787768
- paf1: paf1delta (deletion, cell growth assay) PMID:37787768
- pap1: pap1+ (wild_type, Overexpression, cell growth assay) PMID:30181366
- pet801: pet801delta (deletion, cell growth assay) PMID:37787768
- pex32: pex32delta (deletion, cell growth assay) PMID:37787768
- pfd6: pfd6delta (deletion, cell growth assay) PMID:37787768
- phb1: phb1delta (deletion, cell growth assay) PMID:30181366
- phb2: phb2delta (deletion, cell growth assay) PMID:30181366; phb2+ (wild_type, Overexpression, cell growth assay) PMID:30181366
- pho1: pho1delta (deletion, cell growth assay) PMID:37787768
- pho84: pho84delta (deletion, cell growth assay) PMID:37787768
- php3: php3delta (deletion, cell growth assay) PMID:22252817
- pib2: pib2delta (deletion, cell growth assay) PMID:37787768
- pka1: pka1delta (deletion, cell growth assay) PMID:37787768
- plc1: plc1delta (deletion, cell growth assay) PMID:37787768
- plp1: plp1delta (deletion, cell growth assay) PMID:37787768
- plt1: plt1delta (deletion, cell growth assay) PMID:37787768
- pma2: pma2delta (deletion, cell growth assay) PMID:37787768
- pmk1: pmk1delta (deletion, cell growth assay) PMID:37787768
- png1: png1delta (deletion, cell growth assay) PMID:37787768
- png3: png3delta (deletion, cell growth assay) PMID:37787768
- pnk1: pnk1delta (deletion, cell growth assay) PMID:37787768
- pof3: pof3delta (deletion, cell growth assay) PMID:37787768
- pol4: pol4delta (deletion, cell growth assay) PMID:37787768
- pop2: pop2delta (deletion, cell growth assay) PMID:37787768
- ppk15: ppk15delta (deletion, cell growth assay) PMID:37787768
- ppr2: ppr2delta (deletion, cell growth assay) PMID:37787768
- pro1: pro1delta (deletion, cell growth assay) PMID:37787768
- prp17: prp17delta (deletion, cell growth assay) PMID:37787768
- prt1: prt1+ (wild_type, Overexpression, cell growth assay) PMID:26628015
- psi1: psi1delta (deletion, cell growth assay) PMID:37787768
- psk1: psk1delta (deletion, cell growth assay) PMID:37787768
- ptc3: ptc3delta (deletion, cell growth assay) PMID:37787768
- ptn1: ptn1delta (deletion, cell growth assay) PMID:37787768
- puf4: puf4delta (deletion, cell growth assay) PMID:37787768
- puf6: puf6delta (deletion, cell growth assay) PMID:37787768
- put1: put1delta (deletion, cell growth assay) PMID:37787768
- pwi1: pwi1delta (deletion, cell growth assay) PMID:37787768
- qcr2: qcr2delta (deletion, cell growth assay) PMID:37787768
- qcr9: qcr9delta (deletion, cell growth assay) PMID:37787768
- rad3: rad3delta (deletion, cell growth assay) PMID:37787768
- rad50: rad50delta (deletion, cell growth assay) PMID:37787768
- rbd2: rbd2delta (deletion, cell growth assay) PMID:37787768
- rdl2: rdl2delta (deletion, cell growth assay) PMID:37787768
- rec15 (meiotic recombination protein Rec15): rec15delta (deletion, cell growth assay) PMID:37787768
- rnh202: rnh202delta (deletion, cell growth assay) PMID:37787768
- rpl1201: rpl1201delta (deletion, cell growth assay) PMID:37787768
- rpl1502: rpl1502delta (deletion, cell growth assay) PMID:37787768
- rpl2102: rpl2102delta (deletion, cell growth assay) PMID:37787768
- rpl2301: rpl2301delta (deletion, cell growth assay) PMID:37787768
- rpl2401: rpl2401delta (deletion, cell growth assay) PMID:37787768
- rpl2702: rpl2702delta (deletion, cell growth assay) PMID:37787768
- rpl2801: rpl2801delta (deletion, cell growth assay) PMID:37787768
- rpl2802: rpl2802delta (deletion, cell growth assay) PMID:37787768
- rpl302: rpl302delta (deletion, cell growth assay) PMID:37787768
- rpl3702: rpl3702delta (deletion, cell growth assay) PMID:37787768
- rpl39: rpl39delta (deletion, cell growth assay) PMID:37787768
- rpl4301: rpl4301delta (deletion, cell growth assay) PMID:37787768
- rpl4302: rpl4302delta (deletion, cell growth assay) PMID:37787768
- rps002: rps002delta (deletion, cell growth assay) PMID:37787768
- rps101: rps101delta (deletion, cell growth assay) PMID:37787768
- rps1101: rps1101delta (deletion, cell growth assay) PMID:37787768
- rps1102: rps1102delta (deletion, cell growth assay) PMID:37787768
- rps1201: rps1201delta (deletion, cell growth assay) PMID:37787768
- rps1502: rps1502delta (deletion, cell growth assay) PMID:37787768
- rps1701: rps1701delta (deletion, cell growth assay) PMID:37787768
- rps2202: rps2202delta (deletion, cell growth assay) PMID:37787768
- rps23: rps23delta (deletion, cell growth assay) PMID:37787768
- rps2502: rps2502delta (deletion, cell growth assay) PMID:37787768
- rps2601: rps2601delta (deletion, cell growth assay) PMID:37787768
- rps2802: rps2802delta (deletion, cell growth assay) PMID:37787768
- rps3001: rps3001delta (deletion, cell growth assay) PMID:37787768
- rps401: rps401delta (deletion, cell growth assay) PMID:37787768
- rps402: rps402delta (deletion, cell growth assay) PMID:37787768
- rps403: rps403delta (deletion, cell growth assay) PMID:37787768
- rps502 (40S ribosomal protein uS7): rps502delta (deletion, cell growth assay) PMID:37787768
- rps602: rps602delta (deletion, cell growth assay) PMID:37787768
- rsc1: rsc1delta (deletion, cell growth assay) PMID:37787768
- rsc4: rsc4delta (deletion, cell growth assay) PMID:37787768
- sbh1: sbh1delta (deletion, cell growth assay) PMID:37787768
- scs7: scs7delta (deletion, cell growth assay) PMID:37787768
- sds23 (protein sds23): sds23delta (deletion, cell growth assay) PMID:37787768
- set1: set1delta (deletion, cell growth assay) PMID:37787768
- set9: set9delta (deletion, cell growth assay) PMID:37787768
- sft1: sft1delta (deletion, cell growth assay) PMID:37787768
- sgf29: sgf29delta (deletion, cell growth assay) PMID:37787768
- shd1: shd1delta (deletion, cell growth assay) PMID:37787768
- ski2 (Ski complex RNA helicase Ski2): ski2delta (deletion, cell growth assay) PMID:37787768
- ski3: ski3delta (deletion, cell growth assay) PMID:37787768
- slx9: slx9delta (deletion, cell growth assay) PMID:37787768
- snr1: snr1delta (deletion, cell growth assay) PMID:37787768
- snt1: snt1delta (deletion, cell growth assay) PMID:37787768
- snx12: snx12delta (deletion, cell growth assay) PMID:37787768
- sod2 (manganese superoxide dismutase): sod2delta (deletion, cell growth assay) PMID:37787768
- spe1: spe1delta (deletion, cell growth assay) PMID:37787768
- spe2: spe2delta (deletion, cell growth assay) PMID:37787768
- spf31: spf31delta (deletion, cell growth assay) PMID:37787768
- spn1: spn1delta (deletion, cell growth assay) PMID:37787768
- spn3: spn3delta (deletion, cell growth assay) PMID:37787768
- spo4: spo4delta (deletion, cell growth assay) PMID:37787768
- SPOM_SPAC1039.07C: SPAC1039.07cdelta (deletion, cell growth assay) PMID:37787768
- SPOM_SPAC15A10.06: nhx1delta (deletion, cell growth assay) PMID:37787768
- SPOM_SPAC18B11.11: SPAC18B11.11delta (deletion, cell growth assay) PMID:37787768
- SPOM_SPAC1B3.02C: SPAC1B3.02cdelta (deletion, cell growth assay) PMID:37787768
- SPOM_SPAC22G7.03: SPAC22G7.03delta (deletion, cell growth assay) PMID:37787768
- SPOM_SPAC22H10.08: SPAC22H10.08delta (deletion, cell growth assay) PMID:37787768
- SPOM_SPAC27E2.11C: SPAC27E2.11cdelta (deletion, cell growth assay) PMID:37787768
- SPOM_SPAC2C4.09: SPAC2C4.09delta (deletion, cell growth assay) PMID:37787768
- SPOM_SPAC2E1P3.01: SPAC2E1P3.01delta (deletion, cell growth assay) PMID:37787768
- SPOM_SPAC30C2.08: SPAC30C2.08delta (deletion, cell growth assay) PMID:37787768
- SPOM_SPAC323.07C: SPAC323.07cdelta (deletion, cell growth assay) PMID:37787768
- SPOM_SPAC3H1.08C: SPAC3H1.08cdelta (deletion, cell growth assay) PMID:37787768
- SPOM_SPAC5H10.05C: SPAC5H10.05cdelta (deletion, cell growth assay) PMID:37787768
- SPOM_SPAC683.02C: SPAC683.02cdelta (deletion, cell growth assay) PMID:37787768
- SPOM_SPAC694.02: SPAC694.02delta (deletion, cell growth assay) PMID:37787768
- SPOM_SPAC8F11.08C: SPAC8F11.08cdelta (deletion, cell growth assay) PMID:37787768
- SPOM_SPAP27G11.14C: SPAP27G11.14cdelta (deletion, cell growth assay) PMID:37787768
- SPOM_SPAP8A3.07C: aro3delta (deletion, cell growth assay) PMID:37787768
- SPOM_SPAPB1A11.03: SPAPB1A11.03delta (deletion, cell growth assay) PMID:37787768
- SPOM_SPBC1105.01: SPBC1105.01delta (deletion, cell growth assay) PMID:37787768
- SPOM_SPBC14C8.15: SPBC14C8.15delta (deletion, cell growth assay) PMID:37787768
- SPOM_SPBC1604.03C: SPBC1604.03cdelta (deletion, cell growth assay) PMID:37787768
- SPOM_SPBC1604.04: SPBC1604.04delta (deletion, cell growth assay) PMID:37787768
- SPOM_SPBC17A3.05C: SPBC17A3.05cdelta (deletion, cell growth assay) PMID:37787768
- SPOM_SPBC1861.05 (carbohydrate kinase): SPBC1861.05delta (deletion, cell growth assay) PMID:22252817
- SPOM_SPBC21C3.15C: SPBC21C3.15cdelta (deletion, cell growth assay) PMID:37787768
- SPOM_SPBC23G7.10C: SPBC23G7.10cdelta (deletion, cell growth assay) PMID:37787768
- SPOM_SPBC23G7.14: SPBC23G7.14delta (deletion, cell growth assay) PMID:37787768
- SPOM_SPBC27B12.07: SPBC27B12.07delta (deletion, cell growth assay) PMID:37787768
- SPOM_SPBC32H8.15: SPBC32H8.15delta (deletion, cell growth assay) PMID:37787768
- SPOM_SPBC3H7.05C: acn1delta (deletion, cell growth assay) PMID:37787768
- SPOM_SPBC8D2.18C: sah1delta (deletion, cell growth assay) PMID:37787768
- SPOM_SPBP8B7.26: SPBP8B7.26delta (deletion, cell growth assay) PMID:37787768
- SPOM_SPBPB7E8.02: SPBPB7E8.02delta (deletion, cell growth assay) PMID:37787768
- SPOM_SPCC1235.01: SPCC1235.01delta (deletion, cell growth assay) PMID:37787768
- SPOM_SPCC1259.16: SPCC1259.16delta (deletion, cell growth assay) PMID:37787768
- SPOM_SPCC1529.01 (transporter): SPCC1529.01delta (deletion, cell growth assay) PMID:37787768
- SPOM_SPCC1672.11C: SPCC1672.11cdelta (deletion, cell growth assay) PMID:37787768
- SPOM_SPCC16A11.03C: SPCC16A11.03cdelta (deletion, cell growth assay) PMID:37787768
- SPOM_SPCC18.20: SPCC18.20delta (deletion, cell growth assay) PMID:37787768
- SPOM_SPCC24B10.02C: SPCC24B10.02cdelta (deletion, cell growth assay) PMID:37787768
- SPOM_SPCC613.03: ssp120delta (deletion, cell growth assay) PMID:37787768
- SPOM_SPCC622.15C: SPCC622.15cdelta (deletion, cell growth assay) PMID:37787768
- SPOM_SPCC794.15: SPCC794.15delta (deletion, cell growth assay) PMID:37787768
- spt6: spt6delta (deletion, cell growth assay) PMID:37787768
- srm1: srm1delta (deletion, cell growth assay) PMID:37787768
- ssp2: ssp2delta (deletion, cell growth assay) PMID:37787768
- ssr4 (SWI/SNF and RSC complex subunit Ssr4): ssr4delta (deletion, cell growth assay) PMID:22252817
- sus1: sus1delta (deletion, cell growth assay) PMID:37787768
- swi5: swi5delta (deletion, cell growth assay) PMID:37787768
- sym1: sym1delta (deletion, cell growth assay) PMID:37787768
- tal1: tal1delta (deletion, cell growth assay) PMID:37787768
- tef101: tef101delta (deletion, cell growth assay) PMID:37787768
- tfs1 (transcription elongation factor Tfs1): tfs1delta (deletion, cell growth assay) PMID:37787768
- tho3: tho3delta (deletion, cell growth assay) PMID:37787768
- tho7: tho7delta (deletion, cell growth assay) PMID:37787768
- tif308: tif308delta (deletion, cell growth assay) PMID:37787768
- tim11: tim11delta (deletion, cell growth assay) PMID:37787768
- tma20: tma20delta (deletion, cell growth assay) PMID:37787768
- tma22: tma22delta (deletion, cell growth assay) PMID:37787768
- toe4: toe4delta (deletion, cell growth assay) PMID:37787768
- tom6: tom6delta (deletion, cell growth assay) PMID:37787768
- tom7: tom7delta (deletion, cell growth assay) PMID:22252817; tom7delta (deletion, cell growth assay) PMID:37787768
- trm401: trm401delta (deletion, cell growth assay) PMID:37787768
- trm5: trm5delta (deletion, cell growth assay) PMID:37787768
- trm61: trm61delta (deletion, cell growth assay) PMID:37787768
- trm8: trm8delta (deletion, cell growth assay) PMID:37787768
- trm82: trm82delta (deletion, cell growth assay) PMID:37787768
- trm9: trm9delta (deletion, cell growth assay) PMID:37787768
- trs130: trs130delta (deletion, cell growth assay) PMID:37787768
- tsc1 (Rheb GAP, hamartin Tsc1): tsc1delta (deletion, cell growth assay) PMID:37787768
- tsc2: tsc2delta (deletion, cell growth assay) PMID:37787768
- tsf1: tsf1delta (deletion, cell growth assay) PMID:37787768
- tsr401: tsr401delta (deletion, cell growth assay) PMID:37787768
- uba42: uba42delta (deletion, cell growth assay) PMID:37787768
- ubc6: ubc6delta (deletion, cell growth assay) PMID:37787768
- ubi1: ubi1delta (deletion, cell growth assay) PMID:37787768
- ubp5: ubp5delta (deletion, cell growth assay) PMID:37787768
- ubp8: ubp8delta (deletion, cell growth assay) PMID:37787768
- ubr11: ubr11delta (deletion, cell growth assay) PMID:22252817
- utp16: utp16delta (deletion, cell growth assay) PMID:37787768
- utr4: utr4delta (deletion, cell growth assay) PMID:37787768
- vps28: vps28delta (deletion, cell growth assay) PMID:37787768
- vps5: vps5delta (deletion, cell growth assay) PMID:37787768
- vps66: vps66delta (deletion, cell growth assay) PMID:37787768
- vps68 (sorting protein Vps68): vps68delta (deletion, cell growth assay) PMID:37787768
- whi5: whi5delta (deletion, cell growth assay) PMID:37787768
- win1: win1delta (deletion, cell growth assay) PMID:37787768
- wis4: wis4delta (deletion, cell growth assay) PMID:37787768
- xdj1: xdj1delta (deletion, cell growth assay) PMID:37787768
- yam8: yam8delta (deletion, cell growth assay) PMID:37787768
- yip12: yip12delta (deletion, cell growth assay) PMID:37787768
